Dehalococcoides mccartyi VS: curated Gene Ontology annotations
Source: UniProt-GOA
Evidence codes: EXP inferred from experiment

plasma membrane (cellular component, GO:0005886)
- vcrA (Chloroethene reductive dehalogenase): located in, EXP PMID:15294827

chloroethene reductive dehalogenase activity (molecular function, GO:0018698)
- vcrA: enables, EXP PMID:15294827
